Organism: Homo sapiens
Source: Orphanet rare diseases and associated genes

Associated genes (1):
- AFP (alpha fetoprotein): disease-causing germline mutation(s), PMID:7684942

Disease: Hereditary persistence of alpha-fetoprotein
Hereditary persistence of alpha-fetoprotein is a benign genetic condition characterized by persistence of high alpha-fetoprotein (AFP) levels throughout life, with no associated clinical disability and thus no need for specific therapy
Identifier: ORPHA:168615
Parent terms: is a Biological anomaly without phenotypic characterization
